# Fanconi anemia complementation group U

Organism: Homo sapiens
Source: Alliance of Genome Resources disease annotations
Evidence codes: IAGP association of genotype and phenotype

A Fanconi anemia that has material basis in homozygous mutation in the XRCC2 gene on chromosome 7q36.

Associated genes (1):
- XRCC2 (X-ray repair cross complementing 2): implicated, IAGP

Identifier: DOID:0111085
Synonyms: Fanconi anemia of complementation group U; FANCU
Parent terms: is a autosomal recessive disease; is a Fanconi anemia
